Organism: Homo sapiens
Source: miEAA, miRWalk GO mature

microRNAs (42):
hsa-let-7b-5p hsa-miR-122-5p hsa-miR-124-3p hsa-miR-130b-3p hsa-miR-133a-3p hsa-miR-145-5p hsa-miR-146b-5p hsa-miR-148b-3p hsa-miR-151a-5p hsa-miR-155-5p hsa-miR-16-5p hsa-miR-17-5p hsa-miR-183-5p hsa-miR-185-5p hsa-miR-186-5p hsa-miR-200c-3p hsa-miR-21-5p hsa-miR-214-3p hsa-miR-217-5p hsa-miR-221-3p hsa-miR-25-3p hsa-miR-26b-5p hsa-miR-30b-5p hsa-mir-31 hsa-miR-31-3p
hsa-miR-31-5p hsa-miR-320c hsa-miR-330-3p hsa-miR-335-5p hsa-miR-342-5p hsa-miR-375-3p hsa-miR-423-3p hsa-miR-423-5p hsa-miR-484 hsa-miR-615-3p hsa-miR-744-5p hsa-miR-769-3p hsa-miR-877-3p hsa-miR-92a-3p hsa-miR-92b-3p hsa-miR-93-3p hsa-miR-93-5p

microRNA set: GO0050772 positive regulation of axonogenesis
